Organism: Macaca mulatta
Source: Gene Ontology annotations
Aspect: biological process
Further genes annotated only to more specific terms: 312
Evidence codes: IEA electronic annotation

Genes annotated directly: involved in, IEA (23):
JAG1, TGFB1, LOC715953, HES5, DSP, LOC722781, TENT5C, OVOL3, LOC100425959, LOC722779, WNT1, LOC715996, NOG, SHOC2, POU4F2, LOC698692, SOSTDC1, LOC716081, LOC700564, SUZ12, LOC100427847, DLK1, OVOL2

GO term: negative regulation of cell differentiation
Any process that stops, prevents, or reduces the frequency, rate or extent of cell differentiation.
Identifier: GO:0045596
Synonyms: down regulation of cell differentiation; down-regulation of cell differentiation; downregulation of cell differentiation
Parent terms: is a regulation of cell differentiation; is a negative regulation of cellular process; is a negative regulation of developmental process
Regulates: negatively regulates cell differentiation
Child terms with annotated genes: negative regulation of cell fate commitment (8); negative regulation of epithelial to mesenchymal transition (31); negative regulation of cell development (113); negative regulation of macrophage derived foam cell differentiation (9); negative regulation of epithelial cell differentiation (23); negative regulation of chondrocyte differentiation (14); negative regulation of fat cell differentiation (29); negative regulation of myeloid cell differentiation (43); negative regulation of myoblast differentiation (15); negative regulation of neuron differentiation (22); negative regulation of osteoblast differentiation (28); maintenance of animal organ identity (5); negative regulation of muscle cell differentiation (30); negative regulation of hematopoietic progenitor cell differentiation (8); negative regulation of endodermal cell differentiation (3); negative regulation of myofibroblast differentiation (4); negative regulation of cardiocyte differentiation (8); negative regulation of mesodermal cell differentiation (2); negative regulation of stem cell differentiation (15); negative regulation of skeletal muscle cell differentiation (5); negative regulation of vasculogenesis (1)
